adenosine 5'-(hexahydrogen pentaphosphate) catabolic process (GO:1901911)
Homo sapiens, miEAA, GO Annotations indirect mature

microRNAs (202):
hsa-miR-361-3p, hsa-miR-4708-5p, hsa-miR-6833-3p, hsa-miR-6747-3p, hsa-miR-7114-3p, hsa-miR-3622b-5p, hsa-miR-373-5p, hsa-miR-5006-3p, hsa-miR-633, hsa-miR-617, hsa-miR-3185, hsa-miR-4534, hsa-miR-5587-5p, hsa-miR-302b-3p, hsa-miR-4312, hsa-miR-371b-5p, hsa-miR-520e-3p, hsa-miR-4659a-3p, hsa-miR-593-3p, hsa-miR-4310, hsa-miR-6855-5p, hsa-miR-6778-5p, hsa-miR-6514-5p, hsa-miR-197-3p, hsa-miR-3922-3p,
hsa-miR-4699-5p, hsa-miR-20b-5p, hsa-miR-6828-3p, hsa-miR-150-5p, hsa-miR-541-3p, hsa-miR-6835-3p, hsa-miR-6778-3p, hsa-miR-367-5p, hsa-miR-7106-3p, hsa-miR-6758-3p, hsa-miR-557, hsa-miR-6744-3p, hsa-miR-4524a-3p, hsa-miR-302c-3p, hsa-miR-6501-5p, hsa-miR-603, hsa-miR-34a-5p, hsa-miR-4755-5p, hsa-miR-302e, hsa-miR-338-5p, hsa-miR-520d-3p, hsa-miR-1233-5p, hsa-miR-550a-3p, hsa-miR-3176, hsa-miR-1179,
hsa-miR-4768-5p, hsa-miR-6731-5p, hsa-miR-3135b, hsa-miR-329-3p, hsa-miR-7703, hsa-miR-1224-3p, hsa-miR-186-3p, hsa-miR-7973, hsa-miR-6499-3p, hsa-miR-6805-3p, hsa-miR-7843-5p, hsa-miR-449b-5p, hsa-miR-30c-5p, hsa-miR-6879-5p, hsa-miR-4639-3p, hsa-miR-215-5p, hsa-miR-9-3p, hsa-miR-504-3p, hsa-miR-6794-3p, hsa-miR-3155a, hsa-miR-153-5p, hsa-miR-371a-5p, hsa-miR-6088, hsa-miR-520g-3p, hsa-miR-211-5p,
hsa-miR-6895-3p, hsa-miR-4770, hsa-miR-143-5p, hsa-miR-122-5p, hsa-miR-6875-3p, hsa-miR-373-3p, hsa-let-7f-5p, hsa-miR-6878-3p, hsa-miR-519d-3p, hsa-miR-548e-5p, hsa-miR-6809-3p, hsa-miR-6735-5p, hsa-miR-623, hsa-miR-7705, hsa-miR-616-5p, hsa-miR-8082, hsa-miR-449a, hsa-miR-4659b-3p, hsa-miR-766-3p, hsa-miR-493-5p, hsa-miR-1253, hsa-miR-550b-3p, hsa-miR-5089-5p, hsa-miR-203b-3p, hsa-miR-767-3p,
hsa-miR-507, hsa-miR-654-5p, hsa-miR-106b-5p, hsa-miR-34c-5p, hsa-miR-30c-1-3p, hsa-miR-4753-3p, hsa-miR-20a-5p, hsa-miR-484, hsa-miR-339-5p, hsa-miR-8085, hsa-miR-3941, hsa-miR-302d-3p, hsa-miR-143-3p, hsa-miR-30c-2-3p, hsa-miR-16-5p, hsa-miR-7157-5p, hsa-miR-6878-5p, hsa-miR-744-3p, hsa-miR-3155b, hsa-miR-3938, hsa-miR-1180-5p, hsa-miR-6734-3p, hsa-miR-302a-3p, hsa-miR-6873-5p, hsa-miR-221-5p,
hsa-miR-200c-5p, hsa-miR-3616-3p, hsa-miR-1912-3p, hsa-miR-4632-5p, hsa-miR-6871-5p, hsa-miR-5699-3p, hsa-miR-6832-5p, hsa-miR-520h, hsa-miR-520a-3p, hsa-miR-92a-2-5p, hsa-miR-6728-3p, hsa-miR-129-5p, hsa-miR-136-5p, hsa-miR-514a-5p, hsa-miR-4423-5p, hsa-miR-4653-3p, hsa-miR-6505-3p, hsa-miR-5007-3p, hsa-miR-4282, hsa-miR-5693, hsa-miR-6788-5p, hsa-miR-4456, hsa-miR-1267, hsa-miR-212-5p, hsa-miR-204-5p,
hsa-miR-4325, hsa-miR-31-5p, hsa-miR-520b-3p, hsa-miR-1295b-5p, hsa-miR-526b-5p, hsa-miR-93-5p, hsa-miR-4684-5p, hsa-miR-10b-5p, hsa-miR-4436b-3p, hsa-miR-8060, hsa-miR-520c-3p, hsa-miR-4422, hsa-miR-500b-3p, hsa-miR-192-5p, hsa-miR-8055, hsa-miR-3652, hsa-miR-526b-3p, hsa-miR-4430, hsa-miR-10a-5p, hsa-miR-6513-3p, hsa-miR-6801-5p, hsa-miR-1279, hsa-miR-6769b-5p, hsa-miR-6732-3p, hsa-miR-106a-5p,
hsa-miR-4421, hsa-miR-362-3p, hsa-let-7a-5p, hsa-miR-3664-5p, hsa-miR-5190, hsa-miR-9500, hsa-miR-302a-5p, hsa-miR-4797-5p, hsa-miR-372-5p, hsa-miR-100-3p, hsa-miR-5698, hsa-miR-6832-3p, hsa-miR-6818-3p, hsa-miR-6769a-5p, hsa-miR-4757-5p, hsa-miR-4714-5p, hsa-miR-17-5p, hsa-miR-4786-5p, hsa-miR-6890-5p, hsa-miR-548c-3p, hsa-miR-372-3p, hsa-miR-8073, hsa-miR-7158-3p, hsa-miR-4291, hsa-miR-512-3p,
hsa-miR-3170, hsa-miR-8485
